PMC7831924 F1
Homo sapiens, Enrichr library PFOCR Pathways 2023

Study: PMC7831924
Set type: genes read from a pathway figure of a published paper
Resource: https://pfocr.wikipathways.org/

Genes (15):
AXL, BIRC5, CCN1, CCN2, LATS1, LATS2, MST1, MYC, SAV1, SHH, TAFAZZIN, TEAD1, TEAD2, TEAD3, TEAD4
